# DLX2 (distal-less homeobox 2)

Organism: Homo sapiens
Source: ChEA3 tissue library, lung
Content: genes co-expressed with the factor in samples of this tissue

Co-expressed genes (300):
HCG4P5, RP11-475E11.9, AJM1, TROAP, CTD-2139B15.1, DDX12P, SRSF2, NOP2, VAX2, AURKB, DAP3, AC006538.4, KLF2P3, GBX2, CDCA3, PITX3, TCHH, CHTF18, OR10AE3P, RP11-474G23.1, HOXD11, AC006486.9, SEMA4D, PTCD3, SACK1D,
TAF13, KHDC4, PMS2P1, BOLA2P1, RPS6KB2, CTB-60B18.22, RP11-49P4.7, RTEL1, RP11-109L13.5, MAP3K14, RP11-1021N1.1, GARIN5A, CTB-14A14.2, KCTD13, ABCC11, CCDC137, RP11-977G19.10, ADGRF3, WDR4, XXBAC-BPG246D15.9, FANCA, RRM2, MMP17, PUS7, ZNRF2P3,
AC005307.3, UNCX, RBM14-RBM4, CTC-512J12.6, RP11-22B23.1, CALR3, EXOSC3, SRSF10, DNAJC11, DAMA-236L13.20, LRPPRC, RP5-862P8.3, RCC1, KIF4B, AC004987.10, HNRNPA2B1, DCUN1D4, EZH2, SOX3, DHX37, OR8B9P, H2AC10P, H2AC3P, CTPS1, ACAD9,
POLR2A, PMS2P4, RP11-77K12.1, KCNC3, RRP7BP, NDOR1, DLX1, H4C16, NUP43, RP11-196G11.1, GAPDH, DDX27, WDR70, RAD54L, PPAT, ITFG2, MAT2A, PPAN, AC141586.5, CCDC142, SPMAP2L, ANAPC7, CCR10, BRME1, GPHN,
AF131216.1, PEX14, RNF121, RP11-140C5.3, AC145212.1, ARMH4, H2BC13, SMG5, MECR, ATXN7L2, PDSS1, CROCCP2, ADCK5, FZR1, CTD-2583A14.10, PRPF38B, DBF4B, UFSP1, PUS1, CDCA2, NOM1, ISYNA1, ST7L, DDN, FBF1,
AC104532.2, TEKT4P2, H2BC7, NPHP3-ACAD11, LNP1, HJURP, C12orf57, FANCG, TMEM259, TFPI2, ZNF775, METTL1, RAD51AP1, RFC5, SULT4A1, RBM15, TRAPPC14, CT62, ZNF852, RIPPLY2, FAM117A, NOP58, C19orf81, FAM86HP, HCRT,
TRAIP, ID3, WT1, RPS21, HNRNPAB, DNAAF2, PHOSPHO2, CDC6, DNAAF19, RINT1, ZNF786, CLNS1A, KLF14, SUV39H2, NANOGNBP3, RP1-313L4.4, H1-10, MYBBP1A, RIBC2, TFAP2A, PMF1-BGLAP, RP11-20I23.3, CACTIN, RMND1, NPTX2,
BRD8, AUP1, RRP9, HROB, ZNF280C, RP1-169K13.3, HELLS, DNAJA1, RP11-613H2.3, C5orf34, RHOT2, WRAP53, PPIA, UBE2C, GDF9, KREMEN2, CIP2A, H4C3, CKS1B, STX16, BCL2L12, REEP4, BUB1, ANGPTL6, C1orf122,
HAPLN2, EMG1, AC037459.4, CTD-3105H18.16, POLR3B, CDK11B, GJB7, ABCF1, MCIDAS, MAGOHB, PSMC3IP, FLAD1, TMCO6, H2BC15, UBE2S, SPAG4, CDCA8, RP11-33B1.1, PWP2, PKMYT1, ABCB8, DDX31, TRIM37, GATA4, AC018712.2,
TAF15, RIOK1, TMEM217, POLR1E, CEP85, RP1-34B20.21, NDUFC2-KCTD14, FAM86GP, ACTR3B, USP39, POLR2D, MELK, MORN1, IFT80, PRPF18, ST20-MTHFS, PSMD1, CLASRP, RAD1, RP11-775E10.1, PAX3, TEAD4, DISP3, H1-0, RP11-446E24.4,
FAHD2A, RP11-262H14.5, COX6A1, RBM19, SRRM1, HOXD9, SYCP2L, CLSPN, CRH, FOXL2, VSIG8, IGHMBP2, RPS15, RHEBL1, ZNF586, PFDN2, TMEM39B, TAF2, SART3, TOE1, RBM39, SF3A2, AFG3L2, CGAS, FAM43B,
DDX5, NOC4L, VIM, SLC16A1, ADRA2C, NCAPH, SLC45A1, ZNF767P, PANK4, POLR2L, TPM3, KIFC1, LRRC73, SPC24, MAGOH, ZCCHC13, NAGS, RNGTT, PRKRIP1, TGIF1, KCNK15, FAM222B, GPR19, THOP1, LRCH4
